# ZBTB44 (zinc finger and BTB domain containing 44)

Organism: Homo sapiens
Source: ChEA3 tissue library, lung
Content: genes co-expressed with the factor in samples of this tissue

Co-expressed genes (300):
ZMYM2 DDX6 DOP1A PUM2 DYRK1A ZNF704 ZC3H11A AFDN NR2C2 ARHGAP32 ELK4 MED13L KIDINS220 DDX17 ARHGEF12 SP1 AKAP11 BLTP1 DDI2 ASH1L AFF1 TBL1XR1 UBN2 UTRN RBM26
RALGAPA2 MARF1 MACF1 MAGI3 USP24 MAP3K2 FEM1B APPL1 CHD6 WDFY3 PATJ KLHL24 DICER1 UBR2 HIPK3 ARL5A PCMTD2 KMT2C SOS1 GPBP1L1 LIFR UBR3 MYCBP2 DGKH GAB1
REPS2 CTNND1 PHF10 MED13 DOCK9 SMAD4 KANSL1L DMTF1 SIK2 GUCY1A2 KDM7A VPS13D RAPGEF5 SETBP1 SENP6 PRR14L ZNF33B CEP350 PHF3 NAB1 CASD1 KMT2A NUMA1 BMPR2 AKAP9
EPC2 BRWD1 ATG2B ZNF33A POGK PGAP1 ZBTB37 SETD2 PHIP BRAF ANKRD6 MLLT6 PIK3CA LRBA PARP14 TPR ZNF736 HOOK1 SESN3 FNBP1L CCDC186 FRYL KIAA1671 FBXO11 NEBL
MDN1 PIK3C2A SPG11 ZMYM4 HERC1 GOLGB1 WNK1 MECOM NCOA2 RAVER2 DMXL1 ZDHHC20 DPYSL3 ZNF664 EPB41 PDS5A BPTF NR3C2 KIAA1217 KDM4A TANC1 STRN CUL5 VPS54 PPP1R13B
KLHDC10 DOCK4 HELZ INSR UBR5 QKI UBXN7 HECTD4 MTR TOP2B OGT OTUD4 GTF2I WDR26 NFIB SF3B1 COBL DTX3L NDNF SOS2 ZCCHC14 SLK COBLL1 SLC25A36 RNF169
PBRM1 SECISBP2L HTT FGD4 PDZD2 USP34 EP300 CPNE3 HEATR5B EIF4A2 CHD9 ARFGEF1 MYO6 HIPK1 PPM1A ANKRD50 ATP11A PDIK1L PTPN13 PTPRF PURB ATP8A1 POGZ TARBP1 XRN1
GAB2 MYO1D PLEKHG1 PKN2 NKD1 CADPS2 NBAS ZDHHC21 TEP1 RB1CC1 SRSF11 ATOSA NKTR SHROOM4 EFCAB14 FAR1 NFIA SERINC5 SH3D19 UNC13B SPOPL DHX36 GNAQ KIF1B SCAF8
FAT3 WWP1 EPB41L5 AHNAK ATP1A1 ZNF24 LNPEP SH3YL1 SCAF11 SCN7A SMC5 ZNF532 PCM1 SKIL TMTC2 MYO5C VWA2 GOLGA8A IRF2BP2 GABPA DPY19L4 QSER1 RNPC3 ZBTB41 SORT1
ITGA9 NUDT3 CD2AP VPS13C FHIP1A EEF2K TBCEL ABCA5 RC3H1 CGNL1 NIPBL USF3 RGL1 ACVR1B MEF2A PTPRG PLXDC2 TET3 RANBP2 TCF4 ACAP2 CTNNB1 AHR CHD2 ZBTB40
LPP ADGRF5 CERS6 MAP3K4 OGA PREX2 PPP1R12B RNF180 AGO4 USP54 C2CD5 FAM117B MBTD1 ZNF608 ESRP2 ARFGEF3 ZKSCAN8 DST CREBZF SESTD1 MIB1 MATR3 PKP4 SMARCA5 SPATA6
BAZ2B NF1 AXIN2 IGSF10 TASOR DLG1 SMARCA2 SON HMCN1 SERTAD4 EIF4EBP2 TRAK1 INO80D ERBIN SYDE2 RIMBP2 CTPS2 SETX NSD1 CDK13 TUT4 GPD1L SMG1 CTDSP2 SYNE1
